# BL2798 (CCNA1)

Organism: Homo sapiens
Source: Harmonizome dataset NURSA Protein Complexes
Set type: protein complex
Association: protein-protein complex associations by identification of protein in complex recovered using IP-MS
Measurement: protein complex by immuno-precipitation followed by mass spectrometry

Genes (146):
ACTB, ACTC1, ACTG1, ACTG2, ANLN, API5, ARMC7, BHLHE40, C4B, CCAR2, CCT7, CENPE, CHD8, CSTA, CUL2, DARS1, DCD, DDB1, DDX17, DDX39A, DDX3Y, DDX46, DDX5, DDX50, DDX52,
DSG1, DSP, EEF1A2, EIF4A1, EIF4A2, EIF4A3, FEN1, FHL3, FN1, GTF2I, HLTF, HNRNPK, HNRNPLL, HNRNPM, HNRNPU, HNRNPUL1, HRNR, HSP90AA1, HSP90AB1, HSPA1B, HSPA2, HSPA5, HSPA6, HSPA8, HSPB1,
HSPD1, IGFBP3, INO80E, INTS3, IQGAP1, KAT14, KAT2A, KDM1A, KHDRBS1, KIF18B, KIF23, KIFC1, LMNA, MAD1L1, MATR3, MBIP, MKI67, MSH2, NACC1, NELFB, NELFCD, NOLC1, NPM1, NUMA1, PARP1,
PCBP1, PCBP2, PCMTD1, PDCD10, PDS5B, PDXDC1, PMS2, POLR1A, POLR1B, POLR2E, PRPF6, PTBP1, PUF60, RACGAP1, RANBP2, RANGAP1, RAVER1, RBM15, RBM33, RBM39, RFC1, RFC2, RFC4, RIF1, RPA1,
RPA2, RPRD2, RPS27A, RPS4X, RUVBL1, RUVBL2, SEPTIN4, SGF29, SMARCA4, SMARCA5, SMARCC2, SNRNP200, SP1, SRRM2, TADA2A, TADA3, TAF9, TARDBP, TBL3, TCOF1, TJAP1, TOP2A, TOP2B, TRIM28, TRIP13,
TTF2, TUBA1C, TUBA3E, TUBB, TUBB2A, TUBB4B, TUBB6, TUBB7P, TUBGCP3, U2AF1, UBTF, WDR5, WIZ, WRNIP1, XPO1, XRCC5, XRCC6, YEATS2, YWHAZ, ZNF148, ZZZ3
